Organism: Rattus norvegicus
Source: Gene Ontology annotations
Aspect: molecular function
Evidence codes: IEA electronic annotation; ISO sequence orthology; ISS sequence or structural similarity

Genes annotated directly (1):
- Hsd17b10 (hydroxysteroid (17-beta) dehydrogenase 10): enables, ISS; IEA; ISO

GO term: chenodeoxycholate 7-alpha-dehydrogenase (NAD+) activity
Catalysis of the reaction: chenodeoxycholate + NAD+ = 7-oxolithocholate + H+ + NADH.
Identifier: GO:0106281
Parent terms: is a steroid dehydrogenase activity, acting on the CH-OH group of donors, NAD or NADP as acceptor
